neuron migration
Xenopus tropicalis, Gene Ontology annotations

The characteristic movement of an immature neuron from germinal zones to specific positions where they will reside as they mature.

Identifier: GO:0001764
Synonyms: neuron chemotaxis; neuronal migration
Parent terms: is a cell migration; part of generation of neurons
Child terms with annotated genes: gonadotrophin-releasing hormone neuronal migration to the hypothalamus (1)
Aspect: biological process
Evidence codes: IBA biological aspect of ancestor; IEA electronic annotation; ISS sequence or structural similarity

Genes annotated directly (8):
- fat3 (FAT atypical cadherin 3): acts upstream of or within, IEA
- astn2 (astrotactin 2): acts upstream of or within, IEA | involved in, IBA
- astn1 (astrotactin 1): acts upstream of or within, IEA | involved in, IBA
- pomgnt2 (protein O-linked mannose N-acetylglucosaminyltransferase 2 (beta 1,4-)): acts upstream of or within, ISS
- dcx (doublecortin): acts upstream of or within, IEA
- reln (reelin): acts upstream of or within, IEA | involved in, IBA
- sh3rf1 (SH3 domain containing ring finger 1): acts upstream of or within, ISS | involved in, IBA
- ndnf (neuron-derived neurotrophic factor): acts upstream of or within, ISS

Genes annotated directly: involved in, IBA (12):
abi1, abi2, abi3, acap3, dab1, dcc, dcdc2, KIAA0319, KIAA0319L, nav1, neo1, sdccag8
